Organism: Homo sapiens
Source: Harmonizome dataset DGIdb Drug Targets 2026
Set type: drug
Association: protein-drug associations by data aggregation and curation
Measurement: association by data aggregation

Genes (14):
PRKCE, P2RX7, ALOX15B, THPO, NFKB1, RGS4, ATXN2, HSD17B10, MAPT, TP53, CYP2C19, VDR, CYP1A2, EHMT2

Gene list: CHELERYTHRINE
A benzophenanthridine alkaloid isolated from the root of Zanthoxylum simulans, Chelidonium majus L., and other Papaveraceae. (Chemical Entities of Biological Interest Ontology, CHEBI_78373)
Link: https://dgidb.org/results?searchType=drug&searchTerms=CHELERYTHRINE
